apoptotic process involved in development
Macaca mulatta, Gene Ontology annotations

Any apoptotic process that is involved in anatomical structure development.

Identifier: GO:1902742
Synonyms: apoptotic cell death involved in anatomical structure development; apoptotic cell death involved in development of an anatomical structure; apoptotic process involved in anatomical structure development; apoptotic process involved in development of an anatomical structure; apoptotic programmed cell death involved in anatomical structure development; apoptotic programmed cell death involved in development of an anatomical structure
Parent terms: is a apoptotic process; part of anatomical structure development
Child terms with annotated genes: apoptotic process involved in morphogenesis (2); apoptotic process involved in luteolysis (2)
Aspect: biological process
Evidence codes: IBA biological aspect of ancestor; IEA electronic annotation

Genes annotated directly (5):
- SIX3 (SIX homeobox 3): involved in, IEA
- XKR4 (XK related 4): involved in, IBA
- XKR7 (XK related 7): involved in, IBA
- XKR8 (XK related 8): involved in, IBA
- ZPR1 (ZPR1 zinc finger): involved in, IEA

Further genes annotated to more specific terms (4):
- A0A1D5QGH4
- PPP2R1B (protein phosphatase 2 scaffold subunit Abeta)
- SLIT2 (slit guidance ligand 2)
- SLIT3 (slit guidance ligand 3)
